Gene set: trib2
Species: Homo sapiens
Database: Harmonizome dataset GeneRIF Biological Term Annotations
Description: tribbles pseudokinase 2. This gene encodes one of three members of the Tribbles family. The Tribbles members share a Trb domain, which is homologous to protein serine-threonine kinases, but lacks the active site lysine and probably lacks a catalytic function. The Tribbles proteins interact and modulate the activity of signal transduction pathways in a number of physiological and pathological processes. This Tribbles member induces apoptosis of cells mainly of the hematopoietic origin. It has been identified as a protein up-regulated by inflammatory stimuli in myeloid (THP-1) cells, and also as an oncogene that inactivates the transcription factor C/EBPalpha (CCAAT/enhancer-binding protein alpha) and causes acute myelogenous leukemia. Alternatively spliced transcript variants have been found for this gene. [provided by RefSeq, Mar 2009] (NCBI Entrez Gene Database, 28951)
Set type: biological term
Association: gene-biological term associations from literature-supported statements describing functions of genes
Measurement: association by literature curation

Genes (12):
BAX BTRC CEBPA COP1 E2F1 MIR1297 MIR511 MIRLET7C RPS6KB1 SMURF1 TCF4 TRIB2
